Organism: Homo sapiens
Source: ChEA3 tissue library, prostate
Content: genes co-expressed with the factor in samples of this tissue

Co-expressed genes (300):
CHERP, PRRC2A, MLLT1, SACK1H, CLUH, ARHGDIA, ATP13A1, NSMF, PAK4, HCFC1, SCAF1, MYBBP1A, TNPO2, TTLL12, SF3A1, ZNF598, SF3A2, ADGRL1, PIK3R2, PCNX3, SNAPC4, NPRL3, BTBD2, MAP1S, INTS1,
ABCA2, AKT1S1, GAS2L1, EIF4G1, ZNF777, UPF1, LRFN3, HNRNPUL2-BSCL2, ABCD1, GRINA, ILF3, GIT1, GNA11, CEP170B, GMIP, PRR7, NR2F6, PPDPF, KLF16, PELP1, AP3D1, DOT1L, RAVER1, MBOAT7, POLR3H,
UBE2O, BAG6, ADAT3, ZBTB45, PKP3, EVI5L, TRABD, TBKBP1, REXO1, MAZ, FAAP100, CSNK1G2, MAST3, SBF1, REPIN1, HIRA, RNF208, TRIM28, VARS1, TELO2, ATP6V0C, GRK2, RNF126, RNF44, HNRNPL,
KHSRP, SOX12, TAOK2, CAMSAP3, U2AF2, LARP1, SGTA, GPSM1, MYPOP, TBC1D9B, DUS1L, CTXN1, MTA1, SETD1A, PRKCSH, TAB1, SLC29A2, SRRT, GATAD2A, FAM120A, ZNF512B, RPUSD1, PODXL2, PSMD3, ANKRD13B,
PRKACA, RBM15B, GMEB2, PPAN-P2RY11, SAMD1, GNB2, CDR2L, DBNDD1, SMPD4, PTBP1, NDOR1, NDST1, RAB5C, SCAMP4, AJM1, SH3GL1, FBXO41, RBM10, SLC6A8, BCKDK, MAP2K7, CSK, IMPDH1, NCLN, USP22,
TAF6, AGAP3, SREBF2, CBX2, CHCHD10, RNPS1, MLF2, GPS1, KIF1C, TBC1D10B, SAMD10, DAZAP1, CCAR2, PLPPR2, UBA1, PYCR1, SPHK2, MRPL4, LSR, AP1B1, MAP2K2, TUT1, DNAAF5, THOP1, DVL3,
RHOT2, SREBF1, FASTK, PTGES2, PRR22, MMP15, PLXNB3, POLRMT, ELAVL1, ZNF865, SSBP4, AKT1, CACTIN, ACLY, LRFN1, CLPP, SAPCD2, MEN1, DYRK1B, APEX2, SENP3, HDAC10, GBF1, PRR12, CC2D1A,
IRAK1, CCDC86, MOSPD3, ABCA3, PRRC2B, ZNF358, CEP131, COASY, ZNF768, LIMK1, DBN1, FBRSL1, NUP210, ZNF628, MBD3, SLC35A4, TBCD, PKN1, CDK16, CBX6, NALF2, TBX1, RAB1B, TAF15, SIGMAR1,
PRR36, CAPN15, GTPBP6, EEF1A2, DAGLA, EVPL, ANAPC2, CHTF18, MRPL12, SPATC1L, TRAF7, ZNF282, CPT1A, GPR137, TSSK6, RTN4RL2, MAP3K11, GPI, ZNF668, SPATA2, RXRA, SLC25A23, LRP3, PABPC1, PHRF1,
CSNK1E, FBXW5, TUBG1, PRPF19, FBXW9, ABHD16B, LETM1, FKBP8, GYS1, WDR81, FPGS, SMARCB1, SCARB1, TMEM259, KLHL26, ARHGAP33, PSKH1, PRPF8, GTPBP3, INPP5J, SRM, SIRT6, POM121C, PDXP, ASCC2,
SF3B4, CNTROB, SLC38A10, MEPCE, EPS15L1, B4GALNT4, MED22, PDAP1, SMARCD2, CCDC106, DDA1, UNKL, SLC27A4, GAL, BRF1, LRSAM1, ZDHHC5, NKIRAS2, GATA2, RAB3A, FBRS, MRPL38, C20orf96, NCKIPSD, SCARF2,
FASN, PWWP2B, NHERF1, PCGF2, EPN1, TEX14BP, MYO1C, RAI1, JSRP1, ENTPD2, HSD17B1P1, RNF40, ATN1, USP19, RAB11B, TMEM129, CBS, CD276, PRR14, LSM14B, NLRX1, MDH2, RABL6, CSNK1D, JAG2

Transcription factor: WIZ (WIZ zinc finger)
